Organism: Xenopus tropicalis
Source: Alliance of Genome Resources disease annotations
Evidence codes: IEA electronic annotation

Associated genes (21):
- adora2a (adenosine A2a receptor): implicated via orthology, IEA based on Adora2a (Mmu)
- atp13a3 (ATPase type 13A3): implicated via orthology, IEA based on ATP13A3 (Hsa)
- bmpr2 (bone morphogenetic protein receptor type II): implicated via orthology, IEA based on BMPR2 (Hsa), Bmpr2 (Mmu)
- capns1 (calpain, small subunit 1): implicated via orthology, IEA based on CAPNS1 (Hsa)
- cav1 (caveolin 1): implicated via orthology, IEA based on CAV1 (Hsa)
- fbxo32 (F-box protein 32): marker via orthology, IEA based on FBXO32 (Hsa)
- fgfr2 (fibroblast growth factor receptor 2): marker via orthology, IEA based on FGFR2 (Hsa)
- il6 (interleukin 6): implicated via orthology, IEA based on IL6 (Hsa)
- kcnk3 (potassium channel, two pore domain subfamily K, member 3): implicated via orthology, IEA based on KCNK3 (Hsa)
- mfn1 (mitofusin 1): marker via orthology, IEA based on MFN1 (Hsa)
- mfn2 (mitofusin 2): marker via orthology, IEA based on MFN2 (Hsa)
- pparg (peroxisome proliferator activated receptor gamma): implicated via orthology, IEA based on Pparg (Mmu)
- ptgis (prostaglandin I2 (prostacyclin) synthase): implicated via orthology, IEA based on PTGIS (Hsa)
- ryr1 (ryanodine receptor 1 (skeletal)): implicated via orthology, IEA based on RYR1 (Hsa)
- slc6a4 (solute carrier family 6 (neurotransmitter transporter), member 4): implicated via orthology, IEA based on SLC6A4 (Hsa)
- smad9 (SMAD family member 9): implicated via orthology, IEA based on SMAD9 (Hsa), Smad9 (Mmu)
- sox17a (SRY-box 17 alpha): marker via orthology, IEA based on SOX17 (Hsa)
- sox17b (SRY (sex determining region Y)-box 17 beta, gene 1): marker via orthology, IEA based on SOX17 (Hsa)
- sox17b.2 (SRY (sex determining region Y)-box 17 beta, gene 2): marker via orthology, IEA based on SOX17 (Hsa)
- trim63 (tripartite motif containing 63): marker via orthology, IEA based on TRIM63 (Hsa)
- vip (vasoactive intestinal peptide): implicated via orthology, IEA based on Vip (Mmu)

Disease: primary pulmonary hypertension
A chronic pulmonary heart disease characterized by an increase of blood pressure in the pulmonary artery, pulmonary vein, or pulmonary capillaries, among others, has symptoms shortness of breath, dizziness, fainting, leg swelling.
Identifier: DOID:14557
Synonyms: familial primary pulmonary hypertension; heritable pulmonary arterial hypertension; idiopathic and/or familial pulmonary arterial hypertension; idiopathic pulmonary arterial hypertension; idiopathic pulmonary hypertension; idiopathic pulmonary hypertensions
Parent terms: is a digenic disease; is a chronic pulmonary heart disease; is a pulmonary hypertension
